Organism: Canis lupus familiaris
Source: Gene Ontology annotations
Aspect: biological process
Evidence codes: IBA biological aspect of ancestor

Genes annotated directly (1):
- XPR1 (xenotropic and polytropic retrovirus receptor 1): involved in, IBA

GO term: phosphate ion export across plasma membrane
The directed movement of phosphate ions (Pi) from inside of a cell, across the plasma membrane and into the extracellular region.
Identifier: GO:0180029
Parent terms: is a phosphate ion transmembrane transport; is a export across plasma membrane
